Organism: Homo sapiens
Source: Alliance of Genome Resources disease annotations
Evidence codes: IAGP association of genotype and phenotype; IEA electronic annotation

Associated genes (4):
- PIK3CA (phosphatidylinositol-4,5-bisphosphate 3-kinase catalytic subunit alpha): implicated, IAGP
- FERMT1 (FERM domain containing kindlin 1): implicated, IAGP PMID:12668616
- STN1 (STN1 subunit of CST complex): implicated via orthology, IEA based on stn1 (Dre)
- NOS3 (nitric oxide synthase 3): implicated, IAGP PMID:18027873

Further genes annotated to more specific terms (31):
ACVRL1, ATM, ATR, BAK1, BAX, BIK, BMP10, CENPC, CRB1, ENG, FBN1, GDF2, HDAC4, HSPA2, HSPA8, IFNG, IL2, IL6, KDR, MRE11, PCNA, PIK3R5, PNKP, SMAD4, SOX18,
TGFB1, TNF, TP53, TP63, TP73, VEGFA

Disease: telangiectasis
Permanent dilation of preexisting blood vessels (CAPILLARIES; ARTERIOLES; VENULES) creating small focal red lesions, most commonly in the skin or mucous membranes. It is characterized by the prominence of skin blood vessels, such as vascular spiders.
Identifier: DOID:1272
Synonyms: spider vein; spider veins; Telangiectases; telangiectasia; telangiectasias
Parent terms: is a peripheral vascular disease
Child terms with annotated genes: CREST syndrome (2); hypotrichosis-lymphedema-telangiectasia syndrome (1); hereditary hemorrhagic telangiectasia (7); ataxia telangiectasia (18); retinal telangiectasia (3)
